aerobic respiration
Homo sapiens, Gene Ontology annotations

The enzymatic release of energy from inorganic and organic compounds (especially carbohydrates and fats) which requires oxygen as the terminal electron acceptor.

Identifier: GO:0009060
Parent terms: is a cellular respiration
Child terms with annotated genes: pyruvate decarboxylation to acetyl-CoA (6); glycolytic process (37); tricarboxylic acid cycle (31); oxidative phosphorylation (108); aerobic electron transport chain (84)
Aspect: biological process
Evidence codes: IBA biological aspect of ancestor; IDA direct assay; IEA electronic annotation; IMP mutant phenotype; ISS sequence or structural similarity; NAS non-traceable author statement; TAS traceable author statement

Genes annotated directly (64):
- ADSL (adenylosuccinate lyase): involved in, IEA
- ATP5F1D (ATP synthase F1 subunit delta): involved in, IMP PMID:29478781
- BLOC1S1 (biogenesis of lysosomal organelles complex 1 subunit 1): involved in, IMP PMID:22309213
- MDH2 (malate dehydrogenase 2): involved in, IDA PMID:27989324
- MFN2 (mitofusin 2): involved in, IMP PMID:19889647
- MT-CO1 (mitochondrially encoded cytochrome c oxidase I): involved in, IEA; IBA
- MT-ND1 (mitochondrially encoded NADH dehydrogenase 1): involved in, NAS PMID:30030361; IBA
- MT-ND2 (mitochondrially encoded NADH dehydrogenase 2): involved in, NAS PMID:30030361
- MT-ND3 (mitochondrially encoded NADH dehydrogenase 3): involved in, NAS PMID:30030361
- MT-ND4 (mitochondrially encoded NADH dehydrogenase 4): involved in, NAS PMID:30030361; IBA
- MT-ND4L (mitochondrially encoded NADH 4L dehydrogenase): involved in, NAS PMID:30030361
- MT-ND5 (mitochondrially encoded NADH dehydrogenase 5): involved in, NAS PMID:30030361
- MT-ND6 (mitochondrially encoded NADH dehydrogenase 6): involved in, NAS PMID:30030361
- MTFR1 (mitochondrial fission regulator 1): involved in, ISS; IBA; IEA
- MTFR1L (mitochondrial fission regulator 1 like): involved in, IBA
- MTFR2 (mitochondrial fission regulator 2): involved in, ISS; IBA; IEA
- NDUFA1 (NADH:ubiquinone oxidoreductase subunit A1): involved in, NAS PMID:30030361
- NDUFA10 (NADH:ubiquinone oxidoreductase subunit A10): involved in, NAS PMID:30030361
- NDUFA11 (NADH:ubiquinone oxidoreductase subunit A11): involved in, NAS PMID:30030361
- NDUFA12 (NADH:ubiquinone oxidoreductase subunit A12): involved in, NAS PMID:30030361
- NDUFA13 (NADH:ubiquinone oxidoreductase subunit A13): involved in, NAS PMID:30030361
- NDUFA2 (NADH:ubiquinone oxidoreductase subunit A2): involved in, NAS PMID:30030361
- NDUFA3 (NADH:ubiquinone oxidoreductase subunit A3): involved in, NAS PMID:30030361
- NDUFA5 (NADH:ubiquinone oxidoreductase subunit A5): involved in, NAS PMID:30030361
- NDUFA6 (NADH:ubiquinone oxidoreductase subunit A6): involved in, NAS PMID:30030361
- NDUFA7 (NADH:ubiquinone oxidoreductase subunit A7): involved in, NAS PMID:30030361
- NDUFA8 (NADH:ubiquinone oxidoreductase subunit A8): involved in, NAS PMID:30030361
- NDUFA9 (NADH:ubiquinone oxidoreductase subunit A9): involved in, NAS PMID:30030361
- NDUFAB1 (NADH:ubiquinone oxidoreductase subunit AB1): involved in, NAS PMID:30030361
- NDUFB1 (NADH:ubiquinone oxidoreductase subunit B1): involved in, NAS PMID:30030361
- NDUFB10 (NADH:ubiquinone oxidoreductase subunit B10): involved in, NAS PMID:30030361
- NDUFB11 (NADH:ubiquinone oxidoreductase subunit B11): involved in, NAS PMID:30030361
- NDUFB2 (NADH:ubiquinone oxidoreductase subunit B2): involved in, NAS PMID:30030361
- NDUFB3 (NADH:ubiquinone oxidoreductase subunit B3): involved in, NAS PMID:30030361
- NDUFB4 (NADH:ubiquinone oxidoreductase subunit B4): involved in, NAS PMID:30030361
- NDUFB5 (NADH:ubiquinone oxidoreductase subunit B5): involved in, NAS PMID:30030361
- NDUFB6 (NADH:ubiquinone oxidoreductase subunit B6): involved in, NAS PMID:30030361
- NDUFB7 (NADH:ubiquinone oxidoreductase subunit B7): involved in, NAS PMID:30030361
- NDUFB8 (NADH:ubiquinone oxidoreductase subunit B8): involved in, NAS PMID:30030361
- NDUFB9 (NADH:ubiquinone oxidoreductase subunit B9): involved in, NAS PMID:30030361
- NDUFC1 (NADH:ubiquinone oxidoreductase subunit C1): involved in, NAS PMID:30030361
- NDUFC2 (NADH:ubiquinone oxidoreductase subunit C2): involved in, NAS PMID:30030361
- NDUFS1 (NADH:ubiquinone oxidoreductase core subunit S1): involved in, NAS PMID:30030361
- NDUFS2 (NADH:ubiquinone oxidoreductase core subunit S2): involved in, NAS PMID:30030361
- NDUFS3 (NADH:ubiquinone oxidoreductase core subunit S3): involved in, NAS PMID:30030361
- NDUFS4 (NADH:ubiquinone oxidoreductase subunit S4): involved in, NAS PMID:30030361
- NDUFS5 (NADH:ubiquinone oxidoreductase subunit S5): involved in, NAS PMID:30030361
- NDUFS6 (NADH:ubiquinone oxidoreductase subunit S6): involved in, NAS PMID:30030361
- NDUFS7 (NADH:ubiquinone oxidoreductase core subunit S7): involved in, NAS PMID:30030361; IBA
- NDUFS8 (NADH:ubiquinone oxidoreductase core subunit S8): involved in, NAS PMID:30030361
- NDUFV1 (NADH:ubiquinone oxidoreductase core subunit V1): involved in, NAS PMID:30030361
- NDUFV2 (NADH:ubiquinone oxidoreductase core subunit V2): involved in, NAS PMID:30030361
- NDUFV3 (NADH:ubiquinone oxidoreductase subunit V3): involved in, NAS PMID:30030361
- OXA1L (OXA1L mitochondrial inner membrane insertase): involved in, IMP PMID:7991568
- SDHB (succinate dehydrogenase complex iron sulfur subunit B): involved in, TAS PMID:2302193; IBA
- SDHC (succinate dehydrogenase complex subunit C): involved in, TAS PMID:9533030
- SIRT3 (sirtuin 3): involved in, IMP PMID:22309213
- SLC25A14 (solute carrier family 25 member 14): involved in, TAS PMID:9852133
- SURF1 (SURF1 cytochrome c oxidase assembly factor): involved in, TAS PMID:9843204
- UCN (urocortin): involved in, IEA
- UQCRB (ubiquinol-cytochrome c reductase binding protein): involved in, TAS PMID:3056408
- UQCRC1 (ubiquinol-cytochrome c reductase core protein 1): involved in, TAS PMID:8407948
- UQCRC2 (ubiquinol-cytochrome c reductase core protein 2): involved in, TAS PMID:8288258
- UQCRH (ubiquinol-cytochrome c reductase hinge protein): involved in, TAS PMID:2826252

Complexes and other annotated entities (1):
- Mitochondrial respiratory chain complex I: involved in, NAS PMID:30030361

Further genes annotated to more specific terms (121):
- ACO2 (aconitase 2)
- ADPGK (ADP dependent glucokinase)
- ALDOA (aldolase, fructose-bisphosphate A)
- ALDOB (aldolase, fructose-bisphosphate B)
- ALDOC (aldolase, fructose-bisphosphate C)
- ATP5F1A (ATP synthase F1 subunit alpha)
- ATP5F1B (ATP synthase F1 subunit beta)
- ATP5F1C (ATP synthase F1 subunit gamma)
- ATP5F1E (ATP synthase F1 subunit epsilon)
- ATP5F1EP2 (ATP synthase F1 subunit epsilon pseudogene 2)
- ATP5ME (ATP synthase membrane subunit e)
- ATP5MF (ATP synthase membrane subunit f)
- ATP5MG (ATP synthase membrane subunit g)
- ATP5MGL (ATP synthase membrane subunit g like)
- ATP5PB (ATP synthase peripheral stalk-membrane subunit b)
- ATP5PD (ATP synthase peripheral stalk subunit d)
- ATP5PF (ATP synthase peripheral stalk subunit F6)
- ATP5PO (ATP synthase peripheral stalk subunit OSCP)
- BPGM (bisphosphoglycerate mutase)
- C2orf69 (chromosome 2 open reading frame 69)
- COX4I1 (cytochrome c oxidase subunit 4I1)
- COX4I2 (cytochrome c oxidase subunit 4I2)
- COX5A (cytochrome c oxidase subunit 5A)
- COX5B (cytochrome c oxidase subunit 5B)
- COX6A1 (cytochrome c oxidase subunit 6A1)
- COX6A2 (cytochrome c oxidase subunit 6A2)
- COX6B1 (cytochrome c oxidase subunit 6B1)
- COX6B2 (cytochrome c oxidase subunit 6B2)
- COX6C (cytochrome c oxidase subunit 6C)
- COX7A1 (cytochrome c oxidase subunit 7A1)
- COX7A2 (cytochrome c oxidase subunit 7A2)
- COX7A2L (cytochrome c oxidase subunit 7A2 like)
- COX7A2P2 (cytochrome c oxidase subunit 7A2 pseudogene 2)
- COX7B (cytochrome c oxidase subunit 7B)
- COX7B2 (cytochrome c oxidase subunit 7B2)
- COX7C (cytochrome c oxidase subunit 7C)
- COX8A (cytochrome c oxidase subunit 8A)
- COX8C (cytochrome c oxidase subunit 8C)
- COXFA4 (cytochrome c oxidase associated subunit FA4)
- CS (citrate synthase)
- CSKMT (citrate synthase lysine methyltransferase)
- CYC1 (cytochrome c1)
- CYCS (cytochrome c, somatic)
- DGUOK (deoxyguanosine kinase)
- DLAT (dihydrolipoamide S-acetyltransferase)
- DLD (dihydrolipoamide dehydrogenase)
- DLST (dihydrolipoamide S-succinyltransferase)
- ENO1 (enolase 1)
- ENO2 (enolase 2)
- ENO3 (enolase 3)
- ENO4 (enolase 4)
- FH (fumarate hydratase)
- FOXK1 (forkhead box K1)
- FOXK2 (forkhead box K2)
- GAPDH (glyceraldehyde-3-phosphate dehydrogenase)
- GAPDHS (glyceraldehyde-3-phosphate dehydrogenase, spermatogenic)
- GCK (glucokinase)
- GPI (glucose-6-phosphate isomerase)
- HK1 (hexokinase 1)
- HK2 (hexokinase 2)
- HK3 (hexokinase 3)
- HKDC1 (hexokinase domain containing 1)
- IDH1 (isocitrate dehydrogenase (NADP(+)) 1)
- IDH2 (isocitrate dehydrogenase (NADP(+)) 2)
- IDH3A (isocitrate dehydrogenase (NAD(+)) 3 catalytic subunit alpha)
- IDH3B (isocitrate dehydrogenase (NAD(+)) 3 non-catalytic subunit beta)
- IDH3G (isocitrate dehydrogenase (NAD(+)) 3 non-catalytic subunit gamma)
- KGD4 (alpha-ketoglutarate dehydrogenase subunit 4)
- L2HGDH (L-2-hydroxyglutarate dehydrogenase)
- LDHA (lactate dehydrogenase A)
- MDH1 (malate dehydrogenase 1)
- MDH1B (malate dehydrogenase 1B)
- MIMS2 (mitochondrial inner membrane structural 2)
- MT-ATP6 (mitochondrially encoded ATP synthase 6)
- MT-ATP8 (mitochondrially encoded ATP synthase 8)
- MT-CO2 (mitochondrially encoded cytochrome c oxidase II)
- MT-CO3 (mitochondrially encoded cytochrome c oxidase III)
- MT-CYB (mitochondrially encoded cytochrome b)
- NDUFAF1 (NADH:ubiquinone oxidoreductase complex assembly factor 1)
- NDUFC2-KCTD14 (NDUFC2-KCTD14 readthrough)
- NIT2 (nitrilase family member 2)
- NNT (nicotinamide nucleotide transhydrogenase)
- OGDH (oxoglutarate dehydrogenase)
- OGDHL (oxoglutarate dehydrogenase L)
- PDHA1 (pyruvate dehydrogenase E1 subunit alpha 1)
- PDHA2 (pyruvate dehydrogenase E1 subunit alpha 2)
- PDHB (pyruvate dehydrogenase E1 subunit beta)
- PDHX (pyruvate dehydrogenase complex component X)
- PFKFB1 (6-phosphofructo-2-kinase/fructose-2,6-biphosphatase 1)
- PFKFB2 (6-phosphofructo-2-kinase/fructose-2,6-biphosphatase 2)
- PFKFB3 (6-phosphofructo-2-kinase/fructose-2,6-biphosphatase 3)
- PFKFB4 (6-phosphofructo-2-kinase/fructose-2,6-biphosphatase 4)
- PFKL (phosphofructokinase, liver type)
- PFKM (phosphofructokinase, muscle)
- PFKP (phosphofructokinase, platelet)
- PGAM1 (phosphoglycerate mutase 1)
- PGAM2 (phosphoglycerate mutase 2)
- PGAM4 (phosphoglycerate mutase family member 4)
- PGK1 (phosphoglycerate kinase 1)
- PGK2 (phosphoglycerate kinase 2)
- PGM1 (phosphoglucomutase 1)
- PKLR (pyruvate kinase L/R)
- PKM (pyruvate kinase M1/2)
- SDHA (succinate dehydrogenase complex flavoprotein subunit A)
- SDHAF2 (succinate dehydrogenase complex assembly factor 2)
- SDHAF4 (succinate dehydrogenase complex assembly factor 4)
- SDHD (succinate dehydrogenase complex subunit D)
- SLC25A51 (solute carrier family 25 member 51)
- STOML2 (stomatin like 2)
- SUCLA2 (succinate-CoA ligase ADP-forming subunit beta)
- SUCLG1 (succinate-CoA ligase GDP/ADP-forming subunit alpha)
- SUCLG2 (succinate-CoA ligase GDP-forming subunit beta)
- TPI1 (triosephosphate isomerase 1)
- UCP2 (uncoupling protein 2)
- UQCC3 (ubiquinol-cytochrome c reductase complex assembly factor 3)
- UQCR10 (ubiquinol-cytochrome c reductase, complex III subunit X)
- UQCR11 (ubiquinol-cytochrome c reductase, complex III subunit XI)
- UQCRFS1 (ubiquinol-cytochrome c reductase, Rieske iron-sulfur polypeptide 1)
- UQCRFS1P1 (ubiquinol-cytochrome c reductase, Rieske iron-sulfur polypeptide 1 pseudogene 1)
- UQCRHL (ubiquinol-cytochrome c reductase hinge protein like)
- UQCRQ (ubiquinol-cytochrome c reductase complex III subunit VII)
